Organism: Homo sapiens
Source: miEAA, miRTarBase mature

microRNAs (85):
hsa-miR-1199-5p, hsa-miR-1225-3p, hsa-miR-1226-5p, hsa-miR-1233-3p, hsa-miR-1236-5p, hsa-miR-1295a, hsa-miR-15a-3p, hsa-miR-185-3p, hsa-miR-185-5p, hsa-miR-186-5p, hsa-miR-2110, hsa-miR-219a-1-3p, hsa-miR-28-5p, hsa-miR-3150a-3p, hsa-miR-3150b-3p, hsa-miR-3153, hsa-miR-3164, hsa-miR-3173-3p, hsa-miR-3189-3p, hsa-miR-3651, hsa-miR-3675-5p, hsa-miR-3919, hsa-miR-3943, hsa-miR-4271, hsa-miR-4283,
hsa-miR-4306, hsa-miR-4311, hsa-miR-4447, hsa-miR-4450, hsa-miR-4472, hsa-miR-4489, hsa-miR-450a-2-3p, hsa-miR-4644, hsa-miR-4662a-5p, hsa-miR-4663, hsa-miR-4693-3p, hsa-miR-4711-5p, hsa-miR-4717-5p, hsa-miR-4725-3p, hsa-miR-4755-3p, hsa-miR-4756-3p, hsa-miR-4779, hsa-miR-4784, hsa-miR-484, hsa-miR-485-5p, hsa-miR-491-5p, hsa-miR-5006-5p, hsa-miR-520a-5p, hsa-miR-525-5p, hsa-miR-5586-3p,
hsa-miR-5704, hsa-miR-6077, hsa-miR-6733-5p, hsa-miR-6734-5p, hsa-miR-6739-5p, hsa-miR-6746-5p, hsa-miR-6751-3p, hsa-miR-6751-5p, hsa-miR-6752-5p, hsa-miR-6756-5p, hsa-miR-6763-5p, hsa-miR-6766-5p, hsa-miR-6771-5p, hsa-miR-6780b-5p, hsa-miR-6803-5p, hsa-miR-6804-5p, hsa-miR-6810-5p, hsa-miR-6814-5p, hsa-miR-6820-3p, hsa-miR-6834-5p, hsa-miR-6835-5p, hsa-miR-6842-5p, hsa-miR-6857-5p, hsa-miR-6882-3p, hsa-miR-6884-5p,
hsa-miR-6891-5p, hsa-miR-7-5p, hsa-miR-708-3p, hsa-miR-7106-5p, hsa-miR-7110-5p, hsa-miR-7112-3p, hsa-miR-765, hsa-miR-7704, hsa-miR-92a-2-5p, hsa-miR-93-3p

microRNA set: TEX261
